Lassa virus GA391: curated Gene Ontology annotations
Source: UniProt-GOA
Evidence codes: ISS sequence or structural similarity

RNA-templated viral transcription (biological process, GO:0039696)
- N (Nucleoprotein): involved in, ISS

negative stranded viral RNA replication (biological process, GO:0039689)
- N: involved in, ISS
